multiple epiphyseal dysplasia 1
Rattus norvegicus, Alliance of Genome Resources disease annotations

A multiple epiphyseal dysplasia that has material basis in heterozygous mutation in the COMP gene on chromosome 19p13.

Identifier: DOID:0070303
Synonyms: EDM1; MED1; multiple epiphyseal dysplasia, cartilage oligomeric matrix protein related; multiple epiphyseal dysplasia, COMP-related; MULTIPLE EPIPHYSEAL DYSPLASIA TYPE 1; polyepiphyseal dysplasia type 1
Parent terms: is a autosomal dominant disease; is a multiple epiphyseal dysplasia
Evidence codes: IEA electronic annotation

Associated genes (1):
- Comp (cartilage oligomeric matrix protein): implicated via orthology, IEA based on COMP (Hsa)
